activation of protein kinase B activity
Bos taurus, Gene Ontology annotations

Any process that initiates the activity of the inactive enzyme protein kinase B.

Identifier: GO:0032148
Synonyms: protein kinase B activation
Parent terms: is a activation of protein kinase activity
Aspect: biological process
Evidence codes: ISS sequence or structural similarity

Genes annotated directly: involved in, ISS (4):
FGF1 ITGB1BP1 MT3 PPIA
